Relations of Homo sapiens MTMR3 in MSigDB transcription factor motif sets, through Pathway Commons

MTMR3 has its expression controlled by BPTF; MEIS1; RUNX1; RUNX2; SP1; SREBF1; TFAP4; YY1; ZBTB14.